Cancer associated fibroblast(CAF), Large intestine
Homo sapiens, CellMarker 2.0

Papers: Cancer-associated fibroblasts at the unfavorable desmoplastic stroma promote colorectal cancer aggressiveness: Potential role of ADAM9. International journal of cancer 2022 (PMID 35080810)
Tissue: Large intestine
Condition: normal

Marker genes (1):
- αSMA: experiment (PMID 35080810)
